Organism: Homo sapiens
Source: MSigDB 2026.2.Hs, Human Phenotype Ontology

Members (25):
- CCDC47 (coiled-coil domain containing 47)
- PIGT (phosphatidylinositol glycan anchor biosynthesis class T)
- PLCB4 (phospholipase C beta 4)
- COQ2 (coenzyme Q2, polyprenyltransferase)
- ASCC3 (activating signal cointegrator 1 complex subunit 3)
- FGFR3 (fibroblast growth factor receptor 3)
- USP7 (ubiquitin specific peptidase 7)
- CACNA1C (calcium voltage-gated channel subunit alpha1 C)
- ASCL1 (achaete-scute family bHLH transcription factor 1)
- FEM1B (fem-1 homolog B)
- SIM1 (SIM bHLH transcription factor 1)
- FBXO28 (F-box protein 28)
- RET (ret proto-oncogene)
- NADK2 (NAD kinase 2, mitochondrial)
- DOT1L (DOT1 like histone lysine methyltransferase)
- CACNA1I (calcium voltage-gated channel subunit alpha1 I)
- PHOX2B (paired like homeobox 2B)
- KCNK3 (potassium two pore domain channel subfamily K member 3)
- MAGEL2 (MAGE family member L2)
- DKK1 (dickkopf Wnt signaling pathway inhibitor 1)
- NGLY1 (N-glycanase 1)
- FLVCR1 (FLVCR choline and heme transporter 1)
- LRPPRC (leucine rich pentatricopeptide repeat containing)
- CDK13 (cyclin dependent kinase 13)
- PRPS1 (phosphoribosyl pyrophosphate synthetase 1)

Set: HP_CENTRAL_SLEEP_APNEA
Central sleep apnea. Sleep apnea results from a temporary loss of the central drive to the muscles responsible for breathing. [PMID:35551411, PMID:36031317]
Exact source: HP:0010536
